CEBPG (CCAAT enhancer binding protein gamma) (part 1 of 4)
Homo sapiens, GTRD 20.06

Method: at least one ChIP-seq meta-cluster of the factor in the promoter, -1000 to +100 bp from the transcription start site

Bound genes (9603):
A1BG, A1CF, A2M, A2M-AS1, A2ML1, AAAS, AADAC, AADACP1, AADAT, AAGAB, AAR2, AARS1, AARS2, AASDH, AASDHPPT, AASS, AATBC, AATF, ABALON, ABCA10, ABCA11P, ABCA17P, ABCA3, ABCA4, ABCA5,
ABCA6, ABCA8, ABCB7, ABCB8, ABCB9, ABCC10, ABCC11, ABCC12, ABCC13, ABCC2, ABCC3, ABCC4, ABCC6P1, ABCC8, ABCD1, ABCD3, ABCD4, ABCE1, ABCF2, ABCG1, ABHD1, ABHD10, ABHD11, ABHD12, ABHD13,
ABHD14A, ABHD14B, ABHD16A, ABHD17B, ABHD5, ABHD6, ABI2, ABI3BP, ABITRAM, ABLIM2, ABRAXAS1, ABT1, AC002128.2, AC002310.4, AC002465.1, AC003102.1, AC003991.1, AC004053.1, AC004054.1, AC004069.1, AC004231.3, AC004233.1, AC004233.2, AC004241.3, AC004528.1,
AC004702.1, AC004771.4, AC004817.3, AC004832.4, AC005072.1, AC005162.2, AC005229.4, AC005280.1, AC005323.1, AC005332.4, AC005342.1, AC005379.1, AC005392.1, AC005522.1, AC005523.1, AC005540.1, AC005618.1, AC005632.3, AC005696.1, AC005828.4, AC005920.1, AC005972.1, AC005972.3, AC006003.1, AC006483.2,
AC006557.3, AC006946.3, AC006960.2, AC007029.1, AC007114.2, AC007250.1, AC007570.1, AC007655.1, AC007728.3, AC007780.1, AC007881.2, AC007950.2, AC007991.2, AC008063.2, AC008083.2, AC008264.2, AC008280.3, AC008434.1, AC008440.3, AC008537.2, AC008572.1, AC008592.2, AC008655.1, AC008669.1, AC008686.1,
AC008734.1, AC008738.5, AC008763.1, AC008875.1, AC008897.2, AC008914.1, AC009087.1, AC009093.2, AC009093.4, AC009097.4, AC009120.2, AC009126.1, AC009133.2, AC009309.1, AC009403.2, AC009446.1, AC009509.2, AC009511.2, AC009812.1, AC009950.1, AC010181.2, AC010205.1, AC010319.3, AC010327.5, AC010333.3,
AC010425.1, AC010487.3, AC010504.1, AC010632.1, AC010735.2, AC010761.5, AC010768.2, AC010976.1, AC010997.3, AC011445.2, AC011456.1, AC011462.2, AC011491.2, AC011498.3, AC011511.3, AC011601.1, AC011815.1, AC011939.2, AC012065.1, AC012313.7, AC012313.9, AC012339.1, AC012409.1, AC012442.2, AC012485.1,
AC012506.2, AC012506.3, AC012507.3, AC012676.3, AC013549.3, AC013652.2, AC013724.1, AC013762.1, AC015631.1, AC015722.1, AC015802.1, AC015802.5, AC015849.2, AC015936.2, AC016027.1, AC016405.2, AC016717.1, AC016717.2, AC016738.1, AC016773.1, AC016831.1, AC017015.2, AC017104.3, AC018359.1, AC018521.6,
AC018552.2, AC018731.1, AC018761.2, AC019080.5, AC019197.1, AC019209.1, AC020658.3, AC020765.2, AC020891.1, AC020891.2, AC020910.5, AC020931.1, AC020978.4, AC021016.3, AC021146.12, AC021594.2, AC021678.2, AC022098.4, AC022146.2, AC022154.1, AC022306.2, AC022364.1, AC022392.1, AC022400.4, AC022498.1,
AC022509.4, AC022511.1, AC022706.1, AC022762.1, AC022784.6, AC023043.4, AC023347.1, AC023509.3, AC023906.3, AC024267.6, AC024451.4, AC024575.1, AC025048.1, AC025165.4, AC025165.5, AC025259.1, AC025262.1, AC025283.2, AC025575.1, AC025766.1, AC025871.2, AC026124.2, AC026191.1, AC026471.1, AC026471.4,
AC026726.1, AC026785.2, AC026803.2, AC027277.2, AC027682.4, AC027801.1, AC034213.1, AC040904.1, AC044839.2, AC058791.1, AC062037.2, AC063962.1, AC063965.1, AC068025.1, AC068205.2, AC068473.5, AC068594.1, AC068672.3, AC068675.1, AC068888.2, AC069120.1, AC073263.2, AC073283.2, AC073314.1, AC073333.1,
AC073359.2, AC073389.1, AC073842.1, AC073842.2, AC073869.3, AC073896.4, AC074032.1, AC074050.2, AC074286.1, AC074327.1, AC078814.1, AC078846.1, AC078850.2, AC078962.3, AC079305.1, AC079305.3, AC079313.2, AC079322.1, AC079336.1, AC079414.3, AC079760.1, AC079790.1, AC079949.1, AC079949.2, AC083900.1,
AC084018.1, AC084030.1, AC084036.1, AC084346.1, AC084781.2, AC084871.1, AC087239.1, AC087388.1, AC087518.1, AC087521.3, AC087741.2, AC090109.1, AC090229.1, AC090241.3, AC090772.1, AC090922.1, AC090948.2, AC091173.1, AC091860.2, AC091979.2, AC092067.1, AC092120.1, AC092125.1, AC092140.1, AC092431.1,
AC092807.3, AC092941.2, AC092944.1, AC092953.2, AC093227.1, AC093424.1, AC093503.1, AC093512.1, AC093627.3, AC093677.2, AC093732.1, AC093752.2, AC093904.1, AC095057.2, AC096920.1, AC098934.4, AC099524.1, AC099541.1, AC099684.3, AC099811.4, AC100778.3, AC100793.2, AC100835.1, AC100861.2, AC103843.1,
AC103987.2, AC104461.1, AC104695.4, AC105137.2, AC105429.1, AC106028.2, AC106028.4, AC106791.2, AC106820.4, AC106874.1, AC107884.2, AC108134.2, AC108673.3, AC108752.1, AC109462.1, AC110769.1, AC110769.2, AC111149.2, AC111182.1, AC112236.2, AC114284.1, AC114401.1, AC114501.3, AC114956.3, AC116025.2,
AC116036.2, AC116158.2, AC117394.2, AC118754.2, AC119427.1, AC120498.9, AC121338.1, AC123595.2, AC123768.2, AC123912.2, AC124045.1, AC124067.4, AC124276.1, AC124861.1, AC126696.1, AC126763.1, AC127002.2, AC127496.5, AC128709.3, AC131159.1, AC131235.3, AC133550.3, AC133552.5, AC133919.2, AC134312.6,
AC135048.3, AC135050.5, AC136443.3, AC136618.1, AC136624.1, AC137579.1, AC137834.2, AC138393.3, AC139530.1, AC139718.2, AC139887.1, AC145124.1, AC145207.7, AC145285.2, AC145285.3, AC145285.6, AC231533.1, AC233992.3, AC242426.2, AC242426.3, AC244453.2, AC244517.4, AC245014.1, AC245014.3, AC245041.2,
AC245100.1, AC246785.3, AC253576.2, AC254629.1, AC254633.1, ACAA1, ACACA, ACACB, ACAD10, ACAD8, ACAD9, ACADSB, ACADVL, ACAP3, ACBD3, ACBD4, ACD, ACE2, ACE2-DT, ACER2, ACHE, ACIN1, ACKR1, ACKR2, ACLY,
ACOT1, ACOT12, ACOT13, ACOT2, ACOT6, ACOT7, ACOT9, ACOX1, ACOX2, ACOX3, ACP2, ACSL3, ACSL4, ACSL5, ACSL6, ACSL6-AS1, ACSM1, ACSM2A, ACSM2B, ACSM3, ACSM4, ACSM5, ACSS1, ACSS2, ACSS3,
ACTB, ACTG1, ACTG1P14, ACTG1P25, ACTL6B, ACTL7A, ACTMAP, ACTN1, ACTN1-DT, ACTR1A, ACTR1B, ACTR3, ACTR6, ACVR2A, ACY1, ACYP1, ACYP2, AD000671.3, ADAD1P2, ADAM11, ADAM15, ADAM22, ADAM28, ADAM5, ADAM9,
ADAMTS1, ADAMTS17, ADAMTS7P4, ADAMTSL4, ADAP1, ADAP2, ADAR, ADAT2, ADCY10, ADCY7, ADD3, ADGB, ADGRA3, ADGRB3, ADGRF4, ADGRG3, ADGRL1-AS1, ADH4, ADH6, ADHFE1, ADIPOR1, ADNP, ADNP2, ADORA3, ADPGK,
ADPRM, ADRA1A, ADRA1D, ADRM1, ADSS1, AEBP1, AEBP2, AF107885.2, AFAP1L1, AFDN, AFF1, AFG2A, AFG2B, AFM, AFMID, AFP, AGAP1, AGAP1-IT1, AGAP11, AGAP3, AGAP6, AGBL2, AGER, AGFG1, AGGF1,
AGK, AGK-DT, AGMAT, AGO2, AGO3, AGPAT1, AGPAT3, AGPAT4, AGPS, AGPS-DT, AGT, AGTRAP, AGXT, AGXT2, AHCTF1, AHCY, AHCYL1, AHCYL2, AHI1, AHI1-DT, AHRR, AIDA, AIG1, AIMP2, AIRIM,
AJ009632.2, AJAP1, AJUBA, AK2, AK3P4, AK9, AKAP1, AKAP1-DT, AKAP10, AKAP13, AKAP17A, AKAP2, AKAP3, AKAP5, AKAP6, AKAP7, AKNAD1, AKR1A1, AKR1C1, AKR1C2, AKR1C3, AKR1C4, AKR1D1, AKT1S1, AKTIP,
AL008718.2, AL008733.1, AL009181.1, AL020997.2, AL022724.2, AL023581.1, AL023693.1, AL023806.1, AL023881.1, AL031274.1, AL031432.3, AL031593.1, AL031665.2, AL034349.1, AL034397.2, AL034428.1, AL049775.2, AL049780.2, AL049796.1, AL050320.1, AL078581.2, AL096814.1, AL109837.2, AL109933.1, AL109945.1,
AL110115.2, AL117332.1, AL117335.1, AL117378.2, AL118522.1, AL118558.3, AL121583.1, AL121970.1, AL122125.1, AL132711.1, AL132857.1, AL133163.3, AL133260.2, AL133299.1, AL133410.1, AL133410.2, AL133467.2, AL135902.2, AL135905.1, AL135999.3, AL136099.1, AL136141.1, AL136309.4, AL136985.2, AL137060.3,
AL137802.2, AL137856.1, AL138731.1, AL138762.1, AL138831.2, AL138895.1, AL138963.1, AL139035.1, AL139099.4, AL139124.1, AL139230.1, AL139246.4, AL139316.1, AL139420.2, AL157359.1, AL157400.3, AL157400.5, AL158151.3, AL158832.1, AL158835.2, AL160035.1, AL160290.1, AL160313.1, AL160408.2, AL160408.5,
AL161937.1, AL162591.2, AL163953.1, AL353150.1, AL353622.2, AL353651.1, AL353708.1, AL353708.3, AL353801.3, AL354707.1, AL354861.3, AL354892.1, AL354892.2, AL355297.2, AL355303.1, AL355472.3, AL355516.1, AL355810.1, AL356309.1, AL356310.1, AL356361.2, AL356414.1, AL356481.2, AL356488.2, AL356652.1,
AL357033.3, AL357140.2, AL358115.1, AL358933.1, AL359182.1, AL359551.1, AL359711.2, AL360012.1, AL360268.1, AL360268.2, AL365273.1, AL365318.1, AL365356.4, AL390719.2, AL390835.1, AL390856.1, AL392046.1, AL392172.1, AL449266.1, AL449423.1, AL450344.3, AL450468.2, AL451085.1, AL513165.1, AL513314.1,
AL513320.1, AL513321.2, AL513327.1, AL583722.2, AL589990.1, AL590483.2, AL590787.1, AL590867.1, AL592402.1, AL603840.1, AL606468.1, AL606519.1, AL627171.1, AL662844.4, AL683813.1, AL731577.2, AL732314.6, AL807740.1, AL807752.3, AL807752.5, AL928921.1, ALAD, ALAS1, ALB, ALCAM,
ALDH18A1, ALDH1A2, ALDH1B1, ALDH1L1, ALDH1L1-AS1, ALDH2, ALDH3A2, ALDH3B1, ALDH4A1, ALDH7A1, ALDOA, ALDOC, ALG10, ALG10B, ALG11, ALG13, ALG14, ALG1L1P, ALG1L9P, ALG3, ALG5, ALG8, ALKBH2, ALKBH3, ALKBH3-AS1,
ALOX12P2, ALOXE3, ALPK1, ALPK2, ALPL, ALS2, AMACR, AMBP, AMBRA1, AMDHD1, AMFR, AMIGO1, AMOTL2, AMPD3, ANAPC10, ANAPC13, ANAPC16, ANAPC5, ANG, ANGEL1, ANGEL2, ANGPTL1, ANGPTL8, ANK2, ANK3,
ANKAR, ANKHD1, ANKHD1-DT, ANKHD1-EIF4EBP3, ANKIB1, ANKK1, ANKMY1, ANKMY2, ANKRD1, ANKRD11, ANKRD11-AS2, ANKRD12, ANKRD13A, ANKRD13C, ANKRD13D, ANKRD16, ANKRD17, ANKRD17-DT, ANKRD2, ANKRD20A5P, ANKRD24, ANKRD26, ANKRD34A, ANKRD40, ANKRD42,
ANKRD42-DT, ANKRD44, ANKRD46, ANKRD53, ANKRD54, ANKRD55-AS1, ANKRD62, ANKRD9, ANKS1B, ANKS3, ANKS6, ANKZF1, ANLN, ANO10, ANO6, ANO8, ANP32B, ANXA13, ANXA2, ANXA2R, ANXA2R-AS1, ANXA3, ANXA9, AOPEP, AP000347.2,
AP000350.5, AP000462.1, AP000753.1, AP000769.2, AP000781.1, AP000821.1, AP000879.2, AP000936.1, AP001033.2, AP001178.3, AP001267.1, AP001267.2, AP001464.1, AP001496.1, AP001880.2, AP001972.2, AP002478.2, AP002761.4, AP002892.2, AP003119.3, AP003128.1, AP003306.1, AP003419.3, AP003498.1, AP004609.3,
AP005329.3, AP007216.2, AP1AR, AP1B1, AP1G1, AP1M1, AP2A1, AP2A2, AP2B1, AP2S1, AP3B2, AP3M1, AP3M2, AP3S1, AP3S2, AP4B1, AP4M1, AP4S1, AP5Z1, APBA3, APBB1IP, APBB2, APC2, APH1B, APLF,
APLP2, APOA1, APOA2, APOA5, APOB, APOBEC3A, APOBR, APOC1P1, APOC2, APOC3, APOF, APOH, APOL1, APOL2, APOL6, APOLD1, APOOL, APPBP2, APRT, AQP3, AQP6, AQP7, AQP8, ARAP1, ARAP3,
AREG, AREL1, ARF6, ARFGAP1, ARFIP1, ARFIP2, ARFRP1, ARG1, ARG2, ARHGAP11A, ARHGAP11B-DT, ARHGAP12, ARHGAP19-SLIT1, ARHGAP21, ARHGAP22, ARHGAP24, ARHGAP25, ARHGAP26, ARHGAP27, ARHGAP33, ARHGAP4, ARHGAP40, ARHGAP45, ARHGEF1, ARHGEF10L,
ARHGEF12, ARHGEF19, ARHGEF2, ARHGEF2-AS1, ARHGEF26, ARHGEF28, ARHGEF37, ARHGEF6, ARHGEF7, ARID1A, ARID1B, ARID2, ARID3A, ARID4A, ARID4B, ARID5B, ARIH1, ARIH2, ARK2C, ARL14EP, ARL14EPL, ARL15, ARL17A, ARL17B, ARL4D,
ARL5AP3, ARL5B, ARL6, ARL6IP1, ARL6IP5, ARL6IP6, ARL8B, ARLN, ARLNC1, ARMC10, ARMC5, ARMC6, ARMC8, ARMH1, ARMH3, ARMH4, ARNT, ARPC2, ARPC3, ARPC4, ARPC4-TTLL3, ARPC5, ARPC5L, ARPP19, ARRB1,
ARRB2, ARRDC1, ARRDC3, ARRDC4, ARSB, ARSF, ARSG, ARSK, ARSL, ASB1, ASB15-AS1, ASB16-AS1, ASB2, ASB7, ASB8, ASCC1, ASCC2, ASF1A, ASGR1, ASGR2, ASIC1, ASL, ASMER1, ASNS, ASNSD1,
ASPH, ASPHD1, ASPSCR1, ASRGL1, ASXL2, ATAD1, ATAD2, ATAD2B, ATAD3A, ATAD3C, ATAD5, ATAT1, ATF3, ATF6, ATF6-DT, ATF7-NPFF, ATF7IP, ATF7IP2, ATG101, ATG12, ATG13, ATG16L1, ATG16L2, ATG2A, ATG3,
ATG4B, ATG5, ATG7, ATG9A, ATIC, ATL1, ATM, ATN1, ATOH8, ATP11B, ATP13A3, ATP13A4, ATP1A1, ATP1A1-AS1, ATP1A4, ATP1B1, ATP23, ATP2A2, ATP2B4, ATP2C1, ATP2C2, ATP5F1B, ATP5F1D, ATP5IF1, ATP5MC1,
ATP5MC2, ATP5MC3, ATP5MF, ATP5MF-PTCD1, ATP5MJ, ATP5PF, ATP5PO, ATP6AP2, ATP6V0A1, ATP6V0A2, ATP6V0C, ATP6V0CP3, ATP6V0D1, ATP6V0D1-DT, ATP6V0D2, ATP6V0E2, ATP6V1A, ATP6V1B2, ATP6V1D, ATP6V1E2, ATP6V1G2, ATP6V1G2-DDX39B, ATP6V1G3, ATP7A, ATP7B,
ATP8A1, ATP8B1, ATP8B1-AS1, ATP8B3, ATP9B, ATPSCKMT, ATR, ATRAID, ATRNL1, ATXN1, ATXN1L, ATXN2, ATXN2L, ATXN7, ATXN7L3, ATXN7L3B, AUP1, AURKA, AURKAIP1, AURKB, AUTS2, AVIL, AVPI1, AXDND1, AXIN2,
AZGP1, AZI2, AZIN1, AZIN2, B3GALNT2, B3GALT6, B3GAT3, B4GALT2, B4GALT4, B4GALT5, B9D2, BAALC, BACC1, BACE1, BAG1, BAG3, BAIAP2, BAIAP2L1, BAK1, BANF1, BANP, BAP1, BARHL1, BATF2, BATF3,
BAX, BAZ1A, BAZ2A, BAZ2B-AS1, BBC3, BBIP1, BBOX1, BBS1, BBS4, BBX, BCAM, BCAN-AS2, BCAP31, BCAR3, BCAS2, BCAT1, BCAT2, BCCIP, BCKDHA, BCKDK, BCL10, BCL2L12, BCL2L13, BCL2L14, BCL6,
BCLAF1, BCO2, BCOR, BCORL1, BCR, BCRP2, BCRP3, BDH1, BDH2, BDNF-AS, BDP1, BEGAIN, BEND3, BEST1, BET1, BFAR, BFSP2-AS1, BHLHA15, BHLHE40, BHLHE41, BICD2, BICDL1, BICRAL, BIN3, BISPR,
BKGD, BLCAP, BLOC1S1, BLOC1S3, BLOC1S5, BLOC1S5-TXNDC5, BLTP2, BMERB1, BMF, BMP7, BMS1P3, BMS1P4, BNC2, BNC2-AS1, BNIP1, BNIP2, BNIP3P46, BOD1, BOD1L1, BOLA1, BORA, BORCS5, BORCS7, BORCS8, BPHL,
BPIFB2, BPIFC, BPNT1, BPTF, BRAF, BRAP, BRCA1, BRCA2, BRD10, BRD2, BRD3OS, BRD4, BRD8, BRDT, BRF1, BRF2, BRI3BP, BRINP3, BRIP1, BRIX1, BRME1, BRMS1, BROX, BRSK1, BRSK2,
BSDC1, BSG, BSN, BST1, BST2, BTAF1, BTBD1, BTBD10, BTBD16, BTBD19, BTF3, BTF3L4, BTF3P6, BTG1, BTG3-AS1, BTN2A2, BTN3A2, BTN3A3, BUB3, BUD13, BUD13-DT, BUD31, BX323046.1, BZW1, BZW1-AS1,
BZW2, C10orf88, C10orf88B, C10orf95-AS1, C11orf24, C11orf42, C11orf52, C11orf58, C11orf65, C11orf68, C11orf71, C12orf56, C12orf57, C12orf76, C14orf93, C15orf62, C16orf95-DT, C17orf107, C17orf75, C18orf32, C19orf12, C19orf47, C19orf48P, C19orf53, C19orf73,
C19orf81, C1D, C1GALT1, C1orf141, C1orf174, C1orf21, C1orf35, C1orf50, C1orf52, C1orf56, C1orf74, C1QL4, C1QTNF12, C1QTNF6, C1R, C1RL, C1S, C2, C20orf203, C20orf204, C21orf58, C22orf31, C22orf42, C2CD2, C2CD3,
C2CD4A, C2CD5, C2orf15, C2orf42, C2orf76, C2orf92, C3, C3orf36, C3orf38, C3orf62, C3orf86P, C4BPA, C4BPB, C4orf33, C4orf36, C4orf46, C5, C5AR1, C5orf24, C5orf46, C5orf63, C6, C6orf132, C6orf136, C6orf47,
C6orf62, C6orf89, C7orf25, C8A, C8B, C8orf33, C8orf76, C8orf82, C8orf89, C9orf152, C9orf163, C9orf43, C9orf72, C9orf85, CA11, CA5A, CA5BP1, CA8, CAAP1, CAB39, CAB39P1, CABLES1, CABLES2, CACFD1, CACNA1A,
CACNA1B-AS2, CACNB1, CACUL1, CACYBP, CADM2, CALCA, CALCB, CALCOCO1, CALCOCO2, CALCRL, CALD1, CALHM1, CALHM5, CALM1, CALM2, CALM3, CALR, CALR3, CALU, CAMK1, CAMK2B, CAMK2D, CAMK2G, CAMKMT, CAMP,
CAMTA2, CAND1, CANX, CAP1, CAPG, CAPN1, CAPN1-AS1, CAPN14, CAPN2, CAPN5, CAPRIN2, CAPS2, CAPZA2, CARD10, CARD16, CARD19, CARD6, CARHSP1, CARHSP1-DT, CARMIL2, CARS1, CARS2, CASC11, CASC18, CASC3,
CASC9, CASD1, CASK, CASP1, CASP10, CASP2, CASP3P1, CASP4, CASP5, CASP8, CASP9, CASS4, CAST, CASTOR3P, CASZ1, CAT, CATIP, CATIP-AS2, CATSPERB, CATSPERD, CATSPERG, CBFA2T2, CBLL1, CBLN3, CBR4,
CBS, CBX2, CBX4, CBX5, CBX7, CBY1, CBY2, CC2D2B, CCAR2, CCDC107, CCDC112, CCDC117, CCDC121, CCDC125, CCDC126, CCDC137, CCDC137P1, CCDC14, CCDC146, CCDC146-AS1, CCDC149, CCDC150, CCDC159, CCDC162P, CCDC163,
CCDC171, CCDC18, CCDC183, CCDC186, CCDC187, CCDC188, CCDC191, CCDC196, CCDC22, CCDC25, CCDC28A, CCDC28A-AS1, CCDC30, CCDC34, CCDC43, CCDC47, CCDC57, CCDC59, CCDC62, CCDC63, CCDC66, CCDC71, CCDC77, CCDC80, CCDC82,
CCDC83, CCDC85C, CCDC86, CCDC88A, CCDC88B, CCDC9, CCDC90B, CCDC91, CCDC92B, CCDC9B, CCL16, CCL20, CCL28, CCL3-AS1, CCL3L3, CCL4, CCL4L2, CCN2, CCNA2, CCNB1, CCNB1IP1, CCNC, CCND1, CCND2, CCND2-AS1,
CCND3, CCNE2, CCNG1, CCNG2, CCNH, CCNI, CCNK, CCNL1, CCNL2, CCNP, CCNQ, CCNT1, CCNT2, CCNY, CCP110, CCR2, CCSAP, CCSER2, CCT2, CCT3, CCT3P1, CCT5, CCT6A, CCT6B, CCT7,
CCT8, CCZ1, CD14, CD163, CD164, CD27-AS1, CD274, CD276, CD2BP2, CD300E, CD302, CD3D, CD40, CD55, CD59, CD68, CD72, CD80, CD8A, CD96, CD99, CDADC1, CDC123, CDC14B, CDC16,
CDC25A, CDC25B, CDC25C, CDC26, CDC27, CDC37, CDC37L1, CDC37L1-DT, CDC40, CDC42, CDC42BPA, CDC42EP1, CDC42EP4, CDC42P1, CDC42SE1, CDC45, CDC5L, CDC6, CDC7, CDCA2, CDCA3, CDCA5, CDCA7, CDCA8, CDCP2,
CDH18, CDH26, CDHR1, CDHR4, CDIP1, CDIPT, CDIPTOSP, CDK1, CDK11A, CDK12, CDK13, CDK16, CDK17, CDK18, CDK19, CDK2AP2, CDK3, CDK4, CDK5RAP1, CDK5RAP2, CDK5RAP3, CDKAL1, CDKL1, CDKL3, CDKL4,
CDKN1A, CDKN1B, CDKN2A, CDKN2AIP, CDKN2C, CDKN2D, CDNF, CDR2, CDRT4, CDS2, CDT1, CEACAM1, CEACAM16-AS1, CEACAM22P, CEBPB-AS1, CEBPG, CEBPZ, CECR2, CELA2A, CELA2B, CELF1, CELSR1, CELSR3, CEMIP, CEMP1,
CENPC, CENPF, CENPH, CENPI, CENPL, CENPM, CENPQ, CENPT, CENPU, CENPW, CEP104, CEP112, CEP120, CEP152, CEP162, CEP164, CEP250, CEP295, CEP350, CEP44, CEP57L1, CEP63, CEP70, CEP76, CEP78,
CEP83, CEP83-DT, CEPT1, CERCAM, CERK, CERT1, CES1, CES4A, CETN2, CETN3, CETN3-AS1, CFAP107, CFAP119, CFAP144, CFAP20, CFAP221, CFAP276, CFAP298, CFAP298-TCP10L, CFAP300, CFAP36, CFAP418, CFAP43, CFAP54, CFAP57,
CFAP61, CFAP69, CFAP74, CFAP90, CFAP96, CFB, CFD, CFDP1, CFHR4, CFL1P1, CFLAR, CFLAR-AS1, CGB1, CGGBP1, CGN, CGNL1, CGRRF1, CHAC1, CHAF1A, CHCHD1, CHCHD3, CHCHD5, CHD1, CHD1L, CHD2,
CHD4, CHD6, CHD8, CHD9, CHEK1, CHEK2, CHI3L2, CHID1, CHILL1, CHKA, CHLSN, CHMP1B, CHMP2A, CHMP2B, CHMP4A, CHMP4C, CHN1, CHN2, CHORDC1, CHP1, CHPT1, CHRAC1, CHRM1, CHRNA2, CHRNA4,
CHRNB1, CHST10, CHST12, CHST13, CHST14, CHST15, CHST9, CHSY1, CHTOP, CHUK, CHURC1, CHURC1-FNTB, CIAO1, CIAO2A, CIAO3, CIB1, CIB3, CIBAR2, CIC, CIDEC, CIDECP1, CIITA, CIMIP5, CIPC, CISD1,
CISH, CIT, CITED2, CITED4, CKAP5, CKS1B, CKS2, CLASP1, CLASP2, CLCC1, CLCF1, CLCN3, CLCN4, CLCN5, CLCN7, CLCNKA, CLDN1, CLDN12, CLDN14, CLDN16, CLDN22, CLDN24, CLDN7, CLEC16A, CLEC2D,
CLEC3A, CLEC4G, CLEC4GP1, CLEC4OP, CLGN, CLIP1, CLK1, CLK3, CLK4, CLN3, CLN5, CLN6, CLN8, CLNS1A, CLP1, CLPB, CLPP, CLTC, CLU, CLUH, CLVS1, CLYBL, CMC1, CMC2, CNBD2,
CNDP2, CNGA1, CNIH2, CNKSR3, CNN2, CNN3, CNOT1, CNOT10, CNOT12, CNOT2, CNOT7, CNOT9, CNP, CNPPD1, CNPY2, CNPY4, CNR2, CNST, CNTRL, CNTROB, COA1, COA4, COA5, COA6, COA6-AS1,
COASY, COBLL1, COCH, COG1, COG2, COG4, COG5, COG7, COL16A1, COL18A1-AS2, COL19A1, COL1A1, COL4A2, COL9A1, COLEC11, COLGALT2, COLQ, COMMD1, COMMD10, COMMD2, COMMD3, COMMD4, COMMD5, COMMD5P1, COMMD6,
COMMD9, COMTD1, COPA, COPB1, COPS2, COPS4, COPS5, COPS7B, COPS8, COQ10A, COQ10B, COQ2, COQ4, COQ5, COQ6, COQ7, COQ7-DT, COQ8A, COQ8B, CORO1A, CORO2A, CORO7, CORO7-PAM16, COSMOC, COTL1,
COX10, COX10-DT, COX11, COX14, COX16, COX18, COX19, COX20, COX4I1, COX5B, COX6A1, COX6B1, COX6CP5, COX7A2, COX7A2L, COX7B, COX8A, COXFA4, CP, CPB2, CPB2-AS1, CPD, CPE, CPEB1, CPEB2,
CPEB3, CPED1, CPLANE1, CPN2, CPNE1, CPNE4, CPNE6, CPOX, CPS1, CPS1-IT1, CPSF1, CPSF2, CPSF4, CPSF4L, CPSF6, CPT1A, CPT2, CPTP, CRACD, CRACR2B, CRADD, CRAMP1, CRAT, CRB1, CRCP,
CREB1, CREB3, CREB3L1, CREB5, CREBBP, CREBL2, CREBZF, CREG1, CRELD1, CREM, CRIM1, CRIM1-DT, CRIPT, CRIPTO, CRK, CRKL, CRNKL1, CROCCP2, CRPPA, CRPPA-AS1, CRYBG1, CRYBG2, CRYGN, CRYZ, CRYZL1,
CRYZL2P-SEC16B, CS, CSDE1, CSE1L-DT, CSF3, CSF3R, CSGALNACT1, CSH1, CSK, CSMD1, CSMD3, CSN1S2AP, CSNK1A1, CSNK1D, CSNK1G2, CSNK1G3, CSNK2A1, CSPG4BP, CSPP1, CST7, CST9, CSTA, CSTF1, CSTF3, CSTF3-DT,
CSTPP1, CT45A10, CTDP1, CTDSP1, CTDSP2, CTH, CTNNA1, CTNNA3, CTNNB1, CTNND1, CTPS1, CTPS2, CTR9, CTRB1, CTSA, CTSB, CTSC, CTSD, CTSH, CTSL, CTSV, CTTN, CTTNBP2, CTU1, CTU2,
CTXN2, CUEDC1, CUEDC2, CUL2, CUL3, CUL4A, CUL7, CUTC, CUX1, CWC25, CWC27, CWF19L2, CXADR, CXCL12, CXCL2, CXXC1, CXXC5, CYB561A3, CYB5A, CYB5D1, CYB5D2, CYB5R1, CYB5R4, CYBA, CYCS,
CYFIP2, CYGB, CYLD, CYMP-AS1, CYP11A1, CYP19A1, CYP1A1, CYP1B1-AS1, CYP24A1, CYP27A1, CYP2C8, CYP2S1, CYP2U1-AS1, CYP2W1, CYP3A43, CYP4A11, CYP4F12, CYP4F3, CYP4V2, CYP7A1, CYP8B1, CYREN, CYSTM1, CYTH1, CZIB,
CZIB-DT, DAAM1, DACT3, DACT3-AS1, DAG1, DAGLB, DALRD3, DAP-DT, DAP3, DAPK2, DAPK3, DAPP1, DARS2, DAXX, DAZAP1, DAZAP2, DBF4, DBI, DBNDD1, DBNL, DBP, DCAF11, DCAF17, DCAF4, DCAF8,
DCAKD, DCBLD2, DCDC1, DCDC2, DCHS2, DCLRE1B, DCLRE1C, DCP1A, DCP1B, DCSTAMP, DCTN1, DCTN2, DCTN3, DCTN4, DCTN6-DT, DCTPP1, DCUN1D2, DCUN1D3, DCUN1D4, DCUN1D5, DDB2, DDC, DDIAS, DDIT3, DDIT4,
DDR1, DDRGK1, DDT, DDX1, DDX10, DDX11L10, DDX11L5, DDX18, DDX19A, DDX19A-DT, DDX19B, DDX25, DDX27, DDX28, DDX39B, DDX39B-AS1, DDX41, DDX42, DDX47, DDX51, DDX52, DDX54, DDX55, DDX59, DDX6,
DECR2, DEDD2, DEF6, DEFB1, DEFB121, DEFB134, DEGS1, DELE1, DENND10, DENND11, DENND1B, DENND2A, DENND2B, DENND2C, DENND4B, DENND6A, DEPDC1-AS1, DEPDC4, DEPDC7, DEPP1, DESI1, DFFA, DFFB, DGAT1, DGAT2,
DGCR8, DGKA, DGKD, DGKE, DGUOK, DHDDS, DHODH, DHPS, DHRS12, DHRS13, DHRS2, DHRS4L2, DHRS7B, DHRS9, DHX15, DHX30, DHX34, DHX57, DHX8, DIAPH1, DIAPH2, DIAPH3, DIDO1, DIMT1, DIP2B,
DIP2C-AS1, DIPK1A, DIRAS1, DIS3L2, DISC1, DISP3, DIXDC1, DKC1, DKK3, DKKL1, DLC1, DLD, DLEU2, DLG2, DLG4, DLGAP1-AS3, DLGAP1-AS6, DLGAP4, DLL1, DLL3, DLX1, DLX4, DLX6, DMAC2, DMAC2L,
DMAP1, DMBX1, DMD, DMGDH, DMKN, DMP1-AS1, DMRTB1, DMTF1, DMTF1-AS1, DMTN, DMXL1, DMXL2, DNA2, DNAAF19, DNAAF3, DNAAF8, DNAH11, DNAH14, DNAI1, DNAI7, DNAJA3, DNAJB11, DNAJB12, DNAJB2, DNAJB9,
DNAJC10, DNAJC11, DNAJC14, DNAJC16, DNAJC17, DNAJC19, DNAJC2, DNAJC24, DNAJC25, DNAJC25-GNG10, DNAJC27, DNAJC27-AS1, DNAJC28, DNAJC3, DNAJC9-AS1, DNASE1, DNASE1L3, DNASE2, DNHD1, DNLZ, DNM1L, DNM2, DNMT1, DNMT3A, DNPEP,
DNPH1, DNTTIP1, DOC2B, DOCK11, DOCK6, DOCK7, DOCK8, DOCK8-AS1, DOHH, DOLK, DOP1A, DOP1B, DORIP1, DOT1L, DPAGT1, DPEP1, DPF3, DPH1, DPH3, DPH5-DT, DPM1, DPP3, DPP8, DPP9, DPY19L1,
DPYSL2, DR1, DRAM1, DRAM2, DRAP1, DRC12, DRC2, DRC3, DRC4, DRC8, DRC9, DRG2, DSCAM-AS1, DSCR9, DSE, DSEL-AS1, DSP, DSP-AS1, DST, DSTYK, DTL, DTNA, DTWD1, DTX2, DTX3L,
DTX4, DUS1L, DUS2, DUS3L, DUS4L, DUSP10, DUSP11, DUSP13B, DUSP16, DUSP23, DUSP6, DUSP9, DUT, DVL2, DXO, DYM, DYNC1LI1, DYNC2H1, DYNC2LI1, DYNLL1, DYNLL1P6, DYNLRB1, DYNLT2, DYNLT3, DYNLT4,
DYRK4, DYSF, DZANK1, E2F1, E2F2, E2F3, E2F4, E4F1, EAF2, EARS2, EBAG9, EBF4, EBLN1, EBLN3P, EBPL, ECD, ECE2, ECH1, ECHDC1, ECHDC2, ECHDC3, ECI2, ECSIT, ECT2, EDC3,
EDC4, EDEM1, EDEM2, EDF1, EDRF1, EDRF1-DT, EEA1, EED, EEF1A1, EEF1A1P23, EEF1A1P45, EEF1AKMT1, EEF1AKMT2, EEF1B2, EEF1D, EEF2, EEF2K, EEF2KMT, EEFSEC, EEIG1, EEPD1, EFCAB13, EFCAB7, EFHC1, EFHD1,
EFL1, EFNA1, EFNB1, EFR3A, EFR3B, EFTUD2, EGLN2, EGLN3, EGOT, EGR1, EHBP1, EHD1, EHD2, EHD3, EHD4, EHF, EHHADH, EHHADH-AS1, EHMT1, EI24, EID1, EID2B, EIF1, EIF1AD, EIF1AXP2,
EIF1AY, EIF2AK3, EIF2AK3-DT, EIF2AK4, EIF2B1, EIF2B4, EIF2B5, EIF2D, EIF2S1, EIF2S2, EIF2S3, EIF3B, EIF3D, EIF3E, EIF3F, EIF3H, EIF3IP1, EIF3J, EIF3J-DT, EIF3L, EIF3M, EIF4A1, EIF4A3, EIF4B, EIF4E,
EIF4E2, EIF4EBP3, EIF4ENIF1, EIF4G2, EIF4G3, EIF5, EIF5A, EIF5B, EIPR1, ELAC1, ELAPOR1, ELF1, ELF3, ELK4, ELL, ELL3, ELMO1, ELMOD2, ELN, ELOA-AS1, ELOC, ELOVL2, ELOVL2-AS1, ELOVL6, ELP1,
ELP2, ELP3, EMC1, EMC1-AS1, EMC3, EMC4, EMC7, EMC8, EMC9, EME1, EMG1, EMG1-1, EML1, EML6, EMSY, EMSY-DT, ENAH, ENDOG, ENDOV, ENGASE, ENKD1, ENKUR, ENO1, ENO1-AS1, ENO3,
ENPEP, ENPP1, ENPP3, ENPP6, ENSA, ENSG00000004866, ENSG00000064489, ENSG00000100101, ENSG00000105793, ENSG00000106540, ENSG00000114374, ENSG00000116957, ENSG00000120709, ENSG00000122043, ENSG00000124224, ENSG00000124593, ENSG00000126861, ENSG00000130703, ENSG00000133961, ENSG00000136315, ENSG00000139323, ENSG00000140650, ENSG00000144455, ENSG00000144785, ENSG00000145391
